Organism: Rattus norvegicus
Source: Gene Ontology annotations
Aspect: molecular function
Evidence codes: IEA electronic annotation; ISO sequence orthology; ISS sequence or structural similarity

Genes annotated directly (5):
- Cbr1 (carbonyl reductase 1): enables, IEA; ISS
- Akr1c3 (aldo-keto reductase family 1, member C3): enables, ISO
- Cbr1l3 (carbonyl reductase 1 like 3): enables, IEA
- Cbr1l1 (carbonyl reductase 1 like 1): enables, IEA; ISS
- Cbr1l2 (carbonyl reductase 1 like 2): enables, IEA; ISS

GO term: 15-hydroxyprostaglandin-D dehydrogenase (NADP+) activity
Catalysis of the reaction: NADP+ + (5Z,13E)-(15S)-9-alpha,15-dihydroxy-11-oxoprosta-5,13-dienoate = NADPH + H+ + (5Z,13E)-9-alpha-hydroxy-11,15-dioxoprosta-5,13-dienoate.
Identifier: GO:0047020
Parent terms: is a oxidoreductase activity, acting on the CH-OH group of donors, NAD or NADP as acceptor
